PPARG (peroxisome proliferator activated receptor gamma)
Homo sapiens, ChEA3 tissue library, circulatory

Content: genes co-expressed with the factor in samples of this tissue

Co-expressed genes (300):
BNIP3P19, GPM6BP1, GPM6BP2, RNF138P2, RP11-710N8.3, AC136896.2, KRTAP12-4, BHLHE23, TRDJ4, RNF157, AC010655.1, AC079987.2, AC098592.6, COL11A2P1, DUTP3, GUSBP12, MTCO1P56, RP11-118H4.3, RP11-1217F2.18, RP11-312B18.1, RP11-369J21.11, RP13-492C18.1, RP5-1168A5.1, TSPY4, RP11-583F24.5,
GS1-388B5.2, RP5-1193P9.4, UBTFL2, TRMT112P2, RP11-143N13.4, UBE2V1P10, CCDC170, GIPR, AC009541.1, CA5A, C12orf60, CTD-2547E10.5, AC002127.2, MTND4LP12, LEP, NOVA1, CYP3A5, LILRB1, RP11-10O17.1, CD209, LILRB5, ZNF273, ZBTB8B, ST8SIA1, TRIM72,
SRGAP1, GSTO2, CDKL1, PGBD4, C3orf70, AC000367.1, GPLD1, DENND2C, RP11-762H8.2, KLB, ANKS4B, XKRY, XKRYP7, A1BG, CFAP68, RP11-231P20.2, PXYLP1, CEP43, SEPTIN14, RSKR, ZNF268, ZNF385D, ARID5B, MACC1, CYP1A2,
TMEM33, EML6, SUMO4, SPATA17, C16orf54, ZNF284, RP5-1198O20.5, ZNF121, ZNF66, GPM6B, RP11-503N18.5, TOGARAM2, GPR143YP, FBXO48, SLC24A4, NAALADL2, CPNE8, MLXIPL, NPFFR1, RP11-170L9.1, MARVELD3, C1orf167, NABP1, SLC25A45, AC007040.11,
GDAP2, FGFR2, ONECUT3, MEFV, CFAP251, CHDH, THRB, TTYH1, ZNF826P, RP11-484L7.1, RBP7, RIC3, BCORP1, PLA2G4D, SEPTIN14P21, GPR157, DNAJC27, MRLN, ALG14, RIC8B, FRRS1L, BCKDHB, EFCAB11, ZNF385C, RP11-111M22.2,
PSD4, PCDHB1, MAP3K13, TMC4, SCIN, CHST12, LILRA5, KLRK1, FFAR2, IBA57, PDE1B, ANK3, FOXP2, DCAF4L1, ZNF333, RP4-701O16.5, ZNF773, GCNT3, PHACTR3, ANKS1B, MYO15A, GAN, RP11-687F6.4, PAN3, CNR2,
CA5B, RP11-286N22.8, RASGEF1B, PCDHGA8, CRPPA, DR1, GANC, MTND4P21, MDM4, SLC30A4, PER2, BCL11A, SRARP, PAQR8, RP11-185H22.1, MTHFD2P1, ZNF493, KCNJ14, TSLIG3C, NCOA1, CHST5, VASH2, MSR1, GATM, ETNK1,
CICP27, NUBPL, ZNG1E, ZNF835, HYKK, TTC22, BACH2, ANKRD22, RP11-52M17.1, ABHD1, SCYL3, PLA2G2D, AICDA, CTD-2521M24.4, AC010287.1, SENP7, SFI1, CD300LG, KCNG4, METTL21A, SMYD4, TLR10, AC002429.5, AP1M1, BCDIN3D,
LPIN3, LGI1, RP5-994D16.11, PLEKHS1, TFAP4, ZNF662, TMEM68, VENTX, LMO3, KRT17P6, PATJ, SLC36A2, PIAS2, ARHGEF26, TMEM266, PHACTR1, AC073065.3, PCNX2, MARCHF6, CCNB3P1, DCLRE1C, PPIL6, PTGES3L, HS3ST3B1, PPP1R15B,
SOCS2, CEPT1, CPEB1, C10orf67, TTPA, EIF4E, SULT1A1, LRRC74B, WDR31, ACVR2B, PTCHD1, CCT6B, SLC15A1, SLC29A4, TPM4P1, ACSF3, LDLRAD1, CELF4, VDAC1P8, CTC-479C5.12, ADD2, CCR4, FCRL2, FBXL17, HOMER2,
ZBP1, SLC30A7, ZNF462, RP11-15G8.1, ZNF395, NUGGC, ZNF114, RP11-629F19.1, DTD2, SKIDA1, MTR, KLLN, AC013474.4, RP13-93L13.2, LCMT2, CNDP1, CACNA1A, MOGAT3, KB-1980E6.2, FZD5, CNEP1R1, SCLY, PDZD7, SDK2, UQCRHL,
ADGRD2, PLD5, NOS2P3, NPAS3, RP11-111N20.4, LRRC19, SEC14L6, SLC24A2, SLC3A1, ARHGAP44, BCL2L14, ETFBKMT, ING1, ZNF660, MCF2L2, MOBP, UBTFL11, STAC2, MTATP6P23, OR51E2, MINAR2, RP11-113I24.1, TCF24, TTC39C, MS4A10
